# cGMP biosynthetic process

Organism: Caenorhabditis elegans
Source: Gene Ontology annotations
Aspect: biological process
Evidence codes: IBA biological aspect of ancestor; IEA electronic annotation; ISS sequence or structural similarity

The chemical reactions and pathways resulting in the formation of cyclic GMP, guanosine 3',5'-phosphate.

Genes annotated directly (3):
- daf-11 (Receptor-type guanylate cyclase daf-11;guanylate cyclase): involved in, IBA; ISS PMID:10790386
- gcy-28 (Receptor-type guanylate cyclase gcy-28): involved in, IBA; IEA
- odr-1 (guanylate cyclase): involved in, IBA; ISS PMID:10774726

Genes annotated directly: involved in, IEA (11):
- acy-1 (adenylate cyclase)
- acy-2 (adenylate cyclase)
- acy-3 (adenylate cyclase)
- acy-4 (adenylate cyclase)
- gcy-31 (Soluble guanylate cyclase gcy-31;guanylate cyclase)
- gcy-32 (Soluble guanylate cyclase gcy-32)
- gcy-33 (Soluble guanylate cyclase gcy-33;guanylate cyclase)
- gcy-34 (Soluble guanylate cyclase gcy-34)
- gcy-35 (Guanylate cyclase domain-containing protein;Soluble guanylate cyclase gcy-35)
- gcy-36 (Soluble guanylate cyclase gcy-36)
- gcy-37 (Soluble guanylate cyclase gcy-37)

Genes annotated directly: involved in, IBA (18):
gcy-25, gcy-18, gcy-20, gcy-14, gcy-29, gcy-23, gcy-15, gcy-1, gcy-3, gcy-12, gcy-11, gcy-27, gcy-4, gcy-17, gcy-5, gcy-21, gcy-8, gcy-19

Genes annotated directly: involved in, IEA; IBA (5):
- gcy-22 (Receptor-type guanylate cyclase gcy-22)
- gcy-7 (Guanylate cyclase;Receptor-type guanylate cyclase gcy-7)
- gcy-6 (Receptor-type guanylate cyclase gcy-6)
- gcy-13 (Receptor-type guanylate cyclase gcy-13)
- gcy-9 (Receptor-type guanylate cyclase gcy-9)

Identifier: GO:0006182
Synonyms: cGMP anabolism; cGMP biosynthesis; cGMP formation; cGMP synthesis
Parent terms: is a purine ribonucleotide biosynthetic process; is a cyclic nucleotide biosynthetic process; is a cGMP metabolic process
